# EphA7 (EPH receptor A7)

Organism: Homo sapiens
Source: KEA3, NetworKIN library
Content: substrates predicted by NetworKIN

Predicted substrates (38):
ABLIM1, AFF1, ARNT, BCAR1, BLK, CBL, CD247, CDH6, CDK5, CTNND1, EFNB1, EFNB2, EPHA1, EPHA2, EPHA3, EPHA4, EPHA5, EPHA6, EPHA7, EPHA8, EPHB1, EPHB3, EPHB4, FGR, FYN,
GRB2, LCK, LYN, MSL2, NGEF, PIK3R1, RASA1, SRC, TIAM1, UNC5B, VAV2, VAV3, YES1
